Organism: Homo sapiens
Source: ChIP-Atlas target genes
Method: ChIP-seq peaks within 1 kb of the transcription start site, averaged over public experiments; at most 1,000 genes are listed

Genes ranked by mean peak score (1000):
HOXC5 HOXA9 CASC3 GBA1 QSER1 CPN2 IL17F HES1 SMOC1 HOXB4 KIAA0319 POLR2J3 COLEC12 STAT6 HOXB3 ZNF285CP ZNF790 PAXBP1 TTI2 KRT13 ZNF503 SRCAP LOC730183 CAMKK1 SYNCRIP
MARK1 ZNF233 ZNF529 HOXB13 CREM MDM2 NDUFS7 ARHGAP24 CACHD1 BCL9 MAZ HEXIM1 SEMA6D RANBP3L TSHZ2 NDUFS3 KBTBD4 HOXA3 HOXC4 TRMO SERTAD4 NUF2 LY6K WDR74 CZIB
CYP4X1 HEXA SLC30A10 PLD3 C19orf47 WASHC2C UBE2Q1 MDGA1 BRWD1 STRA6 SKIDA1 TNC GPR137 SMAP2 ATF6 PDE4A SPOP LRP6 DISC1 HOXB9 RABGAP1L HOXA4 CMC2 WASHC2A ZBTB45
TXLNB STX6 NME1-NME2 NME1 SF3A3 NDUFA2 IK HOXD3 ARFGEF2 SOX8 LMF1 ZNF566 ITFG2 GFRA3 ARHGEF1 DLC1 SPNS1 TRDMT1 NUP155 ECE1 BAG6 HMGA2 SPDYE14 SPDYE10 PRKAR1A
TAGLN2 C1orf21 FHL1 HNRNPH2 AP1G1 TMEM248 ZNF527 ZNF382 LAMP1 SRFBP1 PRDM6 DUSP6 STMND1 LSR CEP85L WASF2 PAF1 ZFP30 PAIP2 CCDC59 DYRK1B BTN3A2 MTF2 SMG7 CYP4F11
PRKG1 PEX3 ADAT2 ZNF576 IRGQ REXO4 TMEM259 RPS14 UBC TRIP4 CCNI EYA1 CCN1 SLC35E2B ERAP1 ZNF383 ELSPBP1 NR2F1 CIC PEPD MS4A8 CCDC174 USP30 ZCCHC24 SLC25A53
TGFB3 TBC1D1 CA11 ITGB3BP ILF3 EFCAB7 FZD1 ZNF571 ZNF540 FAM234A DVL2 DNAJB12 TEX19 RSPH4A PPP5D1P CALM3 VPS33A TMEM242 SMG9 RPS19 ACTR8 ZNF292 ZNF227 SLC24A1 INTS14
ZNF829 ZNF568 CAMK2N1 RWDD1 GTF2H2C GARIN5A EMC10 POLR3B NOP16 MCOLN1 HIGD2A RMND1 DCPH1 ZNF608 ZNF260 GTF2H2C_2 GABARAPL1 GNB2 SOCS2 PKM SSBP1 KLHL32 TMEM222 SPACA6 PRSS23
CATSPERG PIK3R3 ZNF773 USP32 EPHB1 BRD7 CNIH3 CD55 TFPT TCF3 PRPF31 KDM5C LRRC59 KDM3A ATAD2 HNRNPA0 H4C15 H4C14 ZNF180 RNF150 RBM42 PLA2G7 TFCP2 STX4 GTF2H4
ODAD2 HAGH FAHD1 ZNF48 SPHK2 RPL18 TBC1D9 UROS BCCIP TSC22D4 TBL3 RAD52 GTF2H2 AURKAIP1 TDRKH ZNF449 HP1BP3 FAT4 ARNT ANP32E SOD2 GABARAP CACNB3 USP9X COQ8B
DIAPH1 RPL27 ADD3 ZNF274 PRRC2B RSPH3 WTAP RBBP5 HOXD8 SECISBP2L MED23 ZNF850 USPL1 HMGB1 SAMD4B EFCAB14 GOLGA3 RPL37 CGA ZKSCAN3 ANK1 ABHD2 PRR19 PAFAH1B3 ZNF567
ZNF284 UBAP2L LTAP1 GOSR2 BMS1 GUK1 GFRA1 SKAP2 PKIA IGF2BP3 CCDC97 ATP6V0D1 LRP1B ZMPSTE24 STAT3 PAFAH2 NEBL ARHGAP28 THNSL1 EPRS1 UBE3B RBM8A DSTYK CLTC ADPRS
YARS1 S100PBP WDR62 THAP8 AUNIP TRAPPC9 TGFBR3 MYO3A MTRFR SLC11A2 PTPRD DCP1A ZNF345 CSRP2 SRSF2 MFSD11 DRC8 GPRC5A UCHL5 RO60 KAT5 PEX39 ATP9B RNF43 CDIP1
BRMS1L ATAD3A ACBD3 ZNF793 RTTN FRA10AC1 TASOR OGDH GMNN EIF2D DPP9 ALDOA SMG8 DRG2 STX18 MYPN H4C8 CCNG2 ANO6 USP45 RPL26L1 DMAP1 SELENOH RGS16 NFYC
BRWD3 MVK CDC14A BBX ARHGAP19 SMG5 MRPS31 SARM1 PCBP2 CDK12 PPFIA3 C19orf73 SSNA1 ECH1 ANAPC2 UBE2I NBPF1 BRPF1 LNPEP SMIM13 PPP4R3A NOL7 GPR85 DCP1B CDK4
RAB5A IQCH EFHB AAGAB PGAP1 KLHL20 BRIX1 ATF3 SCN1B PSMD8 METTL9 MDM4 ANKRD36C SEMA6A KMT2B KBTBD7 FLOT1 UTP4 STX16 SPRING1 RNFT2 DERPC CHTF8 MAN2C1 KCTD15
CNOT6 ZNF302 SIAH1 RBM28 PPARGC1A ACAT2 TNK2 PRPSAP1 RPL5 KCNQ5 CSTF2T DPF1 ZSCAN25 PMAIP1 NAGK DNAJC18 ZKSCAN2 WWOX SNAP47 NUFIP2 MTHFR JMJD4 IFNAR1 FAM107B CLCN6
TSFM SUPT7L SLC4A1AP RPAP2 PPP6R1 MARCHF8 MAGI2 HHAT GLMN COQ3 PSMD9 HPD ZFP1 TTC13 SFSWAP PLK3 CHMP7 UBE2Z POLG NOL12 MLEC KDM1A ZNF461 SNAPC5 PMVK
DHDDS PSMC4 LYPD5 ZFP14 CEP162 CABIN1 TIPIN SPRED1 SIRT5 KPNB1 KLHL12 RIMOC1 ATP5MC2 ADAR SLC25A16 NR1H3 ACP2 TMEM98 STXBP3 SETD1A ATG101 PRMT2 LARP1 HSPE1-MOB4 HSPE1
HSPD1 ATXN7L2 ZC3H4 SLC2A12 NUBP1 KPTN GID4 ATPAF2 OBSL1 INHA HEXB TIGD1 EIF4E2 DIABLO RBL1 OTULINL EFTUD2 DNAAF19 AVPI1 TRUB2 RPS7 MRTFB COQ4 CNTROB CCAR2
PDE12 MIB2 HINT3 YTHDF2 RELT PCNX2 ETV4 CADM4 PRKCI KCNMA1 KCTD9 DDX41 CDCA2 USP16 TOMM40 SH2B3 PINX1 CALM2 CACYBP ZSWIM7 YY1AP1 TTC19 TARBP2 HOXC6 FOXJ3
DAP3 AARS2 SPSB1 DDX3X RPL38 MYL12A MIGA2 HERC5 GABBR1 DUS3L ZNF582 THRAP3 RAVER1 LRFN3 SDHAF1 RFFL POLD1 NOC4L ERLIN2 DDX51 CLPTM1 PRRT4 PAK4 MAP4 CTDP1
CHEK1 BCAR3 HIRIP3 CRBN BLOC1S2 ZNF555 VAV3 TOB2 MPI HSPA9 DPY19L3 MOB4 ETS2 DNM1L TSLP RBM34 POLR3E C2CD5 TIMM13 TBCB SELENBP1 RBSN POLR2I NOTCH2NLC NDUFS6
CHD4 VEZT FGD6 ADGRE5 REV3L NOL8 IRX3 GET4 TSLIG3C CENPP ATG5 TDP2 NECAP2 ACOT13 SNRNP70 SF3B6 MYL6 FAM228B ANKDD1B SURF6 SMN2 SMN1 MRM3 KCNK1 GLOD4
EXO1 COQ8A SARS2 MRPS12 ZNF165 POLR3G MBLAC2 IDI1 GPATCH3 EMX2 EFNA1 C10orf88 ZNF497 TSNAX DDX46 BLOC1S1 EPHX4 CCT2 YJU2B BHLHE40 PTPRU FAM227B DTWD1 CAPNS1 ZCWPW1
MEPCE SNRPE PDAP1 PAK1IP1 NEURL2 HCFC2 GLT8D2 CTSA C6orf52 BUD31 VIM USP35 THOC6 SLC25A6 MRTO4 KCTD21 HCFC1R1 GTF3C6 ERBB3 EMC1 IST1 DCLRE1B CHD1 CFAP20 AP4B1
PRC1 PCID2 LUC7L CUL4A CREB5 TRIAP1 IPO13 DPP8 CFAP298-TCP10L CFAP298 CACTIN ADK CYP20A1 ZNF546 TPR THG1L ODR4 GABPB2 ABCB10 ZNF428 TUT1 PROSER3 FYN ZZEF1 RPS12
MZF1 DLAT CYB5D2 ZSCAN22 ZNF226 TOR1AIP1 SEMA4D LMTK2 DEDD ASH2L ARHGAP5 MRPL48 LZTR1 LBX1 HEATR3 HARS2 HARS1 CFAP206 LOC112694756 ZNF780A ZNF574 ZNF565 ZNF45 ZNF146 UBB
TECR GTF2H3 EIF2B1 DNAJB1 DHX40 CSDE1 BDP1 NEURL4 ATF7-NPFF ATF7 CDC50A RNPS1 MTARC1 MRPL55 MRPL4 KDM8 IGDCC4 WDR87 VPS50 TRIP12 THUMPD3 SIPA1L3 SELENOW OXNAD1 NUP62
IL4I1 HEPACAM2 FBXO36 DPH3 CMBL C18orf32 ATF5 ZNF471 ZBTB20 SGCE RRN3 PEG10 HNRNPD AP3S2 ALG10 ZNF839 TXNIP TXN2 RNASEH2C KCTD5 BCAT2 ZNF391 WDR70 TIMM17A RRP15
RPS26 MRPL34 EXD2 COMMD4 C15orf61 ALG10B RAPGEF2 PMS1 ORMDL1 LRRC36 KCTD19 H4C3 ZNF230 MRPS33 MAGOHB FAM168A ZNF674 MRPL39 LAMTOR5 FAM133B FAIM TMEM255A RSRP1 MAPK1IP1L FUS
RPS15A MLF2 COQ7 ASH1L TBL1X NUP188 NUP133 JOSD2 DOLK CDC73 ZNF335 TIMM50 SLC25A23 RPS3A KCNK5 ABT1 WBP1L HIF1AN FITM2 DNAJC14 CEP83 BIRC3 WHR1 PFKM GPAM
DXO CCDC198 ZNF212 TDG MEGF8 HUS1 HPS5 H2BC26 H2AC25 GTF2H1 CWC25 C10orf143 ZNF780B TMEM101 PSMD3 PROX1 NDUFB2 TATDN3 PDE8A NSL1 LRFN1 SLX9 CCDC43 B3GALNT2 WDR7
SIRT4 RPA2 PLPBP IGFL4 CNOT8 ALG6 VPS37A TEFM NR1H2 MYO9B MRPL33 HAUS8 CYCS CNOT7 PARK7 NUDCD3 NRSN2 MRPL27 MCC IQUB FBN2 EME1 CCNL1 ZNF384 UBR4
TBC1D5 ZBTB40 PSMC5 FTSJ3 EIF2S3 COQ10A THAP1 CHUK CAMLG ATG7 TADA1 MATR3 GOSR1 AHI1 TEDC1 SRSF1 LRCH4 FZD2 FBXO24 FAAP24 CEP89 BAX ZNF181 WDR55 KIF15
KIAA1143 IPO4 FGD4 CUL5 CCDC124 AGL ZNF77 ZNF585A WASHC4 PRUNE2 INO80C ING4 ACAA2 WARS2 PPIL4 MRPS23 HSD17B4 HDAC2 SIRT2 SEC13 PHLDB3 PARPBP NUP37 NFKBIB SPG21
CYB561D1 COPS7A ALG1 ADGRG1 ZNF71 SLC35B1 POC5 LTA4H ZNF3 YBEY VDAC2 TACO1 RPS29 PSME3 MCM3AP LTN1 HSP90AB1 C19orf53 ARHGAP20 ZC3H10 SELL RNASEK JMJD1C GLIS1 GABPA
FAN1 DAZAP2 XTBD1 ATP5PF ZNF444 SRRT NT5DC1 MSL2 IGSF21 HDAC4 TCF4 PPM1D PDE4DIP PAX6 CHMP2A ZNF573 TTPAL TM9SF4 TAF3 SERTAD3 NME2 LEMD2 COG2 SUPT5H SNX8
RCAN2 BSDC1 BCAS3 ARL14EP ALKBH3 WASHC5 SCAMP3 NVL NSMCE2 MRPL45 DPY19L4 CHRNA9 SUPT3H PDHB MC5R XPC USE1 RITA1 LSM3 DDX54 CD164 THOC3 NARF IPO9 HAUS5
GRPEL2 CENPN WDR36 NRBF2 KMT2D ELP3 DMAC2 CPPED1 ASCC1 ANAPC16 AGBL3 IFT56 ESPL1 DDIT4 CCDC90B C18orf21 TVP23B TNPO2 ICE1 DNAJC25-GNG10 DNAJC25 ZNF223 SPRY3 SLC25A37 OVCA2

Factor: ZNF843 (zinc finger protein 843)
